Curated Gene Ontology annotations of one organism
Evidence codes: ISS sequence or structural similarity

cytoplasm (cellular component, GO:0005737)
- CSP (Circumsporozoite protein): located in, ISS

plasma membrane (cellular component, GO:0005886)
- CSP: located in, ISS

Organism: Plasmodium simium
